# I band

Organism: Homo sapiens
Source: miEAA, miRPathDB GO Cellular component mature

microRNAs (2):
- hsa-miR-1-3p
- hsa-miR-3162-3p
